Organism: Homo sapiens
Source: DGIdb

Targets (7):
- GRIN3B (glutamate ionotropic receptor NMDA type subunit 3B): blocker; ChEMBL, TdgClinicalTrial
- GRIN2C (glutamate ionotropic receptor NMDA type subunit 2C): blocker; ChEMBL, TdgClinicalTrial
- GRIN2D (glutamate ionotropic receptor NMDA type subunit 2D): blocker; ChEMBL, TdgClinicalTrial
- GRIN2A (glutamate ionotropic receptor NMDA type subunit 2A): blocker; ChEMBL, TdgClinicalTrial
- GRIN2B (glutamate ionotropic receptor NMDA type subunit 2B): blocker; ChEMBL, TdgClinicalTrial
- GRIN1 (glutamate ionotropic receptor NMDA type subunit 1): blocker; ChEMBL, TdgClinicalTrial
- GRIN3A (glutamate ionotropic receptor NMDA type subunit 3A): blocker; ChEMBL, TdgClinicalTrial

Compound: LANICEMINE
